Organism: Homo sapiens
Source: Enrichr library Orphanet Augmented 2021
Set type: genes associated with a disease
Resource: http://www.orphadata.org/

Genes (103):
- ABCB10P4 (ABCB10 pseudogene 4)
- AC104131
- ACTL6B (actin like 6B)
- ACVR2B (activin A receptor type 2B)
- AMHR2 (anti-Mullerian hormone receptor type 2)
- APC2 (APC regulator of Wnt signaling pathway 2)
- APLP1 (amyloid beta precursor like protein 1)
- ASIC4 (acid sensing ion channel subunit family member 4)
- ASPNAT (aspartate N-acetyltransferase)
- ATP1A3 (ATPase Na+/K+ transporting subunit alpha 3)
- B4GALNT4 (beta-1,4-N-acetyl-galactosaminyltransferase 4)
- BRSK2 (BR serine/threonine kinase 2)
- BSN (bassoon presynaptic cytomatrix protein)
- BTBD17 (BTB domain containing 17)
- CAMKV (CaM kinase like vesicle associated)
- CASKIN1 (CASK interacting protein 1)
- CCDC144NL (CCDC144A N-terminal like (pseudogene))
- CELF3 (CUGBP Elav-like family member 3)
- CELF5 (CUGBP Elav-like family member 5)
- CELSR3 (cadherin EGF LAG seven-pass G-type receptor 3)
- CENPV (centromere protein V)
- CLDN6 (claudin 6)
- CNIH2 (cornichon family AMPA receptor auxiliary protein 2)
- COL26A1 (collagen type XXVI alpha 1 chain)
- COL2A1 (collagen type II alpha 1 chain)
- CPLX2 (complexin 2)
- CRB2 (crumbs cell polarity complex component 2)
- DCX (doublecortin)
- DISP3 (dispatched RND transporter family member 3)
- DLK1 (delta like non-canonical Notch ligand 1)
- DLL3 (delta like canonical Notch ligand 3)
- DPF1 (double PHD fingers 1)
- DPYSL5 (dihydropyrimidinase like 5)
- DUSP9 (dual specificity phosphatase 9)
- EFNA2 (ephrin A2)
- ELAVL3 (ELAV like RNA binding protein 3)
- FAM171A2 (family with sequence similarity 171 member A2)
- FAR2P4 (fatty acyl-CoA reductase 2 pseudogene 4)
- FBN3 (fibrillin 3)
- FGFBP3 (fibroblast growth factor binding protein 3)
- GAREM2 (GRB2 associated regulator of MAPK1 subtype 2)
- GDAP1L1 (ganglioside induced differentiation associated protein 1 like 1)
- GFY (golgi associated olfactory signaling regulator)
- GNG4 (G protein subunit gamma 4)
- GPC2 (glypican 2)
- HBE1 (hemoglobin subunit epsilon 1)
- HBZ (hemoglobin subunit zeta)
- HES6 (hes family bHLH transcription factor 6)
- HIC2 (HIC ZBTB transcriptional repressor 2)
- IGDCC3 (immunoglobulin superfamily DCC subclass member 3)
- IGF2BP1 (insulin like growth factor 2 mRNA binding protein 1)
- IGLON5 (IgLON family member 5)
- IGSF1 (immunoglobulin superfamily member 1)
- ISYNA1 (inositol-3-phosphate synthase 1)
- KCNH2 (potassium voltage-gated channel subfamily H member 2)
- KCNN1 (potassium calcium-activated channel subfamily N member 1)
- KCNQ2 (potassium voltage-gated channel subfamily Q member 2)
- KIF1A (kinesin family member 1A)
- KIF5A (kinesin family member 5A)
- KIRREL2 (kirre like nephrin family adhesion molecule 2)
- KISS1R (KISS1 receptor)
- LHX5 (LIM homeobox 5)
- LIN28B (lin-28 RNA binding posttranscriptional regulator B)
- LRFN1 (leucine rich repeat and fibronectin type III domain containing 1)
- MAST1 (microtubule associated serine/threonine kinase 1)
- MKRN3 (makorin ring finger protein 3)
- MSI1 (musashi RNA binding protein 1)
- MYT1 (myelin transcription factor 1)
- NARF (nuclear prelamin A recognition factor)
- NCAN (neurocan)
- NHLH1 (nescient helix-loop-helix 1)
- NKAIN1 (sodium/potassium transporting ATPase interacting 1)
- NOTUM (notum, palmitoleoyl-protein carboxylesterase)
- NR5A1 (nuclear receptor subfamily 5 group A member 1)
- PHF21B (PHD finger protein 21B)
- PLPPR3 (phospholipid phosphatase related 3)
- POU3F2 (POU class 3 homeobox 2)
- PRR36 (proline rich 36)
- RCOR2 (REST corepressor 2)
- RNASEH1P1 (ribonuclease H1 pseudogene 1)
- RND2 (Rho family GTPase 2)
- RNF157 (ring finger protein 157)
- SBK1 (SH3 domain binding kinase 1)
- SCRT1 (scratch family transcriptional repressor 1)
- SCRT2 (scratch family transcriptional repressor 2)
- SHD (Src homology 2 domain containing transforming protein D)
- SLC10A4 (solute carrier family 10 member 4)
- SLC29A4 (solute carrier family 29 member 4)
- SOX1 (SRY-box transcription factor 1)
- SPSB4 (splA/ryanodine receptor domain and SOCS box containing 4)
- SYNGR3 (synaptogyrin 3)
- TAC3 (tachykinin precursor 3)
- TLCD3B (TLC domain containing 3B)
- TMEM145 (transmembrane protein 145)
- TMEM169 (transmembrane protein 169)
- TNNI3 (troponin I3, cardiac type)
- TRAPPC13P1 (trafficking protein particle complex 13 pseudogene 1)
- TRIM24 (tripartite motif containing 24)
- TRIM67 (tripartite motif containing 67)
- TRIM71 (tripartite motif containing 71)
- TUBB4A (tubulin beta 4A class IVa)
- VGF (VGF nerve growth factor inducible)
- ZNF74 (zinc finger protein 74)

Gene set: Idiopathic central precocious puberty ORPHA:169615
